Organism: Sus scrofa
Source: Gene Ontology annotations
Aspect: biological process
Evidence codes: IEA electronic annotation

Genes annotated directly (1):
- CORIN (corin, serine peptidase): involved in, IEA

GO term: regulation of systemic arterial blood pressure by atrial natriuretic peptide
The regulation of blood pressure mediated by the signaling molecule atrial natriuretic peptide.
Identifier: GO:0003050
Synonyms: blood pressure regulation by atrial natriuretic peptide
Parent terms: is a regulation of systemic arterial blood pressure by hormone
